# SFT2D2

Organism: Homo sapiens
Source: miEAA, miRTarBase mature

microRNAs (202):
hsa-miR-10a-5p, hsa-miR-10b-5p, hsa-miR-1233-3p, hsa-miR-1243, hsa-miR-1249-5p, hsa-miR-1253, hsa-miR-1264, hsa-miR-1273h-5p, hsa-miR-1278, hsa-miR-1285-3p, hsa-miR-1321, hsa-miR-143-3p, hsa-miR-145-3p, hsa-miR-149-3p, hsa-miR-151a-3p, hsa-miR-1827, hsa-miR-185-3p, hsa-miR-186-5p, hsa-miR-1909-3p, hsa-miR-204-5p, hsa-miR-211-5p, hsa-miR-218-5p, hsa-miR-24-3p, hsa-miR-299-5p, hsa-miR-29b-2-5p,
hsa-miR-302a-5p, hsa-miR-30b-3p, hsa-miR-30c-1-3p, hsa-miR-30c-2-3p, hsa-miR-31-5p, hsa-miR-3121-5p, hsa-miR-3122, hsa-miR-3124-3p, hsa-miR-3125, hsa-miR-3133, hsa-miR-3153, hsa-miR-3159, hsa-miR-3176, hsa-miR-3187-5p, hsa-miR-3190-5p, hsa-miR-3609, hsa-miR-3611, hsa-miR-3614-5p, hsa-miR-3622b-5p, hsa-miR-3654, hsa-miR-365a-3p, hsa-miR-365b-3p, hsa-miR-3671, hsa-miR-3675-5p, hsa-miR-3688-5p,
hsa-miR-3689a-3p, hsa-miR-3689b-3p, hsa-miR-3689c, hsa-miR-370-5p, hsa-miR-374a-5p, hsa-miR-374b-3p, hsa-miR-374b-5p, hsa-miR-375-3p, hsa-miR-383-3p, hsa-miR-3913-5p, hsa-miR-3916, hsa-miR-3922-3p, hsa-miR-3926, hsa-miR-3945, hsa-miR-4253, hsa-miR-4269, hsa-miR-4270, hsa-miR-4272, hsa-miR-4274, hsa-miR-4275, hsa-miR-4283, hsa-miR-4284, hsa-miR-4289, hsa-miR-4302, hsa-miR-4311,
hsa-miR-4431, hsa-miR-4435, hsa-miR-4436a, hsa-miR-4441, hsa-miR-4446-5p, hsa-miR-4463, hsa-miR-4489, hsa-miR-4492, hsa-miR-4496, hsa-miR-4498, hsa-miR-4499, hsa-miR-4505, hsa-miR-450a-1-3p, hsa-miR-4510, hsa-miR-4514, hsa-miR-4524a-5p, hsa-miR-4524b-5p, hsa-miR-4668-5p, hsa-miR-4685-5p, hsa-miR-4692, hsa-miR-4708-5p, hsa-miR-4721, hsa-miR-4722-5p, hsa-miR-4728-5p, hsa-miR-4739,
hsa-miR-4742-5p, hsa-miR-4755-5p, hsa-miR-4756-5p, hsa-miR-4770, hsa-miR-4786-5p, hsa-miR-4789-5p, hsa-miR-495-3p, hsa-miR-5000-3p, hsa-miR-5001-5p, hsa-miR-5006-3p, hsa-miR-500a-5p, hsa-miR-5011-5p, hsa-miR-503-3p, hsa-miR-506-5p, hsa-miR-5189-5p, hsa-miR-5190, hsa-miR-542-3p, hsa-miR-548aa, hsa-miR-548ac, hsa-miR-548ah-5p, hsa-miR-548ap-3p, hsa-miR-548as-3p, hsa-miR-548at-3p, hsa-miR-548ay-3p, hsa-miR-548bb-3p,
hsa-miR-548d-3p, hsa-miR-548h-3p, hsa-miR-548s, hsa-miR-548t-3p, hsa-miR-548u, hsa-miR-548z, hsa-miR-5580-3p, hsa-miR-561-5p, hsa-miR-5688, hsa-miR-5787, hsa-miR-580-3p, hsa-miR-583, hsa-miR-6076, hsa-miR-6088, hsa-miR-6089, hsa-miR-612, hsa-miR-6124, hsa-miR-6127, hsa-miR-6129, hsa-miR-6130, hsa-miR-6132, hsa-miR-6133, hsa-miR-6165, hsa-miR-623, hsa-miR-644a,
hsa-miR-6500-3p, hsa-miR-6512-5p, hsa-miR-6513-5p, hsa-miR-653-3p, hsa-miR-659-3p, hsa-miR-670-3p, hsa-miR-6715b-5p, hsa-miR-6717-5p, hsa-miR-6722-3p, hsa-miR-6732-3p, hsa-miR-6733-5p, hsa-miR-6739-5p, hsa-miR-6749-3p, hsa-miR-6750-3p, hsa-miR-6754-5p, hsa-miR-6757-5p, hsa-miR-6760-5p, hsa-miR-6779-5p, hsa-miR-6780a-5p, hsa-miR-6785-5p, hsa-miR-6788-5p, hsa-miR-6791-5p, hsa-miR-6797-5p, hsa-miR-6799-5p, hsa-miR-6808-5p,
hsa-miR-6830-5p, hsa-miR-6832-3p, hsa-miR-6836-5p, hsa-miR-6837-5p, hsa-miR-6847-3p, hsa-miR-6847-5p, hsa-miR-6849-3p, hsa-miR-6859-5p, hsa-miR-6860, hsa-miR-6862-5p, hsa-miR-6873-5p, hsa-miR-6883-5p, hsa-miR-6893-5p, hsa-miR-6894-5p, hsa-miR-7106-5p, hsa-miR-7161-5p, hsa-miR-759, hsa-miR-762, hsa-miR-7977, hsa-miR-8053, hsa-miR-8065, hsa-miR-8087, hsa-miR-873-5p, hsa-miR-887-5p, hsa-miR-891a-3p,
hsa-miR-9-5p, hsa-miR-940
